Organism: Homo sapiens
Source: DISEASES (Jensen lab), knowledge channel; confidence from 1 to 5

Genes annotated directly (1):
- COL2A1 (collagen type II alpha 1 chain): confidence 5, MedlinePlus

Term: ICD10:M91
